Cell type: club cell, lung
Species: Homo sapiens
Database: Human Reference Atlas ASCT+B tables
Located in: segmental bronchial epithelium; subsegmental bronchial epithelium; epithelium of bronchiole; terminal bronchiole epithelium; epithelium of respiratory bronchiole
Organ: lung
References: Heitzman, E. Robert, Bedros Markarian, Ira Berger, and Edwin Dailey. “The Secondary Pulmonary Lobule: A Practical Concept for Interpretation of Chest Radiographs.” Radiology 93, no. 3 (September 1, 1969): 507–12. https://doi.org/10.1148/93.3.507.; https://doi.org/10.1148/93.3.507; Lynne Reid. “The Secondary Lobule in the Adult Human Lung, with Special Reference to Its Appearance in Bronchograms.” Thorax 13, no. 2 (June 1, 1958): 110. https://doi.org/10.1136/thx.13.2.110.; https://doi.org/10.1136/thx.13.2.110

Gene markers (9):
ELF3, SCGB1A1, CYP2F2, CYP2F1, FXYD3, CDH1, EPCAM, SCGB3A2, TSPAN1

Protein markers (2):
SCGB1A1 SCGB3A2
